TCF7L2_HepG2_hg19_1
Homo sapiens, Harmonizome dataset ENCODE Transcription Factor Binding Site Profiles

Set type: transcription factor binding site profile
Association: gene-transcription factor binding site profile associations by binding of transcription factor near transcription start site of gene in cell line
Measurement: transcription factor DNA-binding by ChIP-seq

Genes (465):
A2M, ABCA10, ABCC2, ACE2, ACSL5, ACVR1C, ADH6, ADK, AFF1, AFM, AFP, AFTPH, AGFG2, AGT, AHCY, AHSG, AIFM2, AK3, AKR1C4, ALDH3A1, ALDH3A2, AMOTL2, AMPD2, ANGPTL3, ANKEF1,
ANKRD30BL, ANO4, ANP32A, AOC4P, AP3M1, APMAP, APOA2, APOA5, APOB, APOH, APTX, ARHGAP28, ARHGAP5, ARPP19, ARSB, ASAP2, ASGR1, ATF1, ATF7IP2, ATL2, ATP5F1E, ATP6V1C1, AXIN2, B3GALT1, BAAT,
BCAS1, BCS1L, BDH1, BNIP1, BPIFB2, C20orf204, C4BPB, C5, C7, C8A, C8orf48, CA5A, CALM2, CATIP, CCDC181, CCDC66, CCDC81, CCDC88A, CCL20, CCND1, CDK5, CDK6, CES1, CFAP68, CHGB,
CHMP4C, CLUHP3, COA4, COL27A1, COX20, CP, CPA5, CPS1-IT1, CRLS1, CS, CSNK1A1, CTNNBL1, CTSS, CXXC5, CYB5A, CYP27A1, CYP3A43, CYP7A1, DAP, DCBLD2, DDC, DDIT3, DEFB115, DEFB125, DEFB127,
DEFB129, DGKD, DHCR24, DHCR7, DHX35, DISC1, DKK1, DNAJB1, DNAJB3P, DOCK11, DPP8, DUSP16, DUSP19, DUSP6, EFNA1, EIF2B4, ELF1, EPAS1, EPS8L2, ERAP2, ETV4, EVA1A, F13B, F5, FABP1,
FAM111A, FAM169A, FAM177A1, FANK1, FDXACB1, FGA, FGF19, FGL1, FLJ37201, FOXRED2, FRAS1, FRG1, FRG1BP, FZD3, GABRB2, GCG, GFRAL, GGA2, GGH, GIPC2, GLT8D1, GLTPD2, GNB1L, GRB7, GREB1,
GSTA7P, GSTO1, GTF2H5, H1-0, H2AC12, H2BC13, H4C9, HEBP2, HECTD1, HEPACAM, HINT3, HMGCR, HNMT, HNRNPUL1, HOXD1, HP, HSD17B4, HTR2B, ID1, IDH1, IFIH1, IGSF23, IKBKE, IL17RE, IL1R1,
INSIG2, IRS1, ISM2, IST1, ITIH2, KCNG3, KDM2B, KIAA0408, KIF13A, KLF6, KRT33A, KRTAP3-1, KYNU, LDLRAD1, LGR5, LIMS1, LINC00273, LINC00862, LINC01549, LINC01551, LINC02817, LOC100131496, LOC100286922, LOC100499194, LOC100505782,
LOC145837, LOC286359, LOC344967, LOC643770, LOC728743, LY75, LY75-CD302, LYZ, MAN1A1, MANSC1, MAP3K1, MAT1A, MATN3, MBD6, MC1R, MED1, MED23, MGST2, MIR100, MIR30C1, MIR3142, MIR3143, MIR3148, MIR3175, MIR3193,
MIR320C1, MIR331, MIR3648-1, MIR3685, MIR3687-1, MIR4273, MIR4429, MIR4434, MIR4437, MIR4503, MIR4711, MIR4729, MIR4734, MIR4756, MIR4775, MIR4792, MIR548F1, MIR548H4, MIR549A, MIR586, MIR644A, MIR663B, MIR664A, MIRLET7I, MLLT10P1,
MLLT6, MLXIPL, MNX1, MOB4, MREG, MRPL23-AS1, MRPL46, MRPL50, MRPS11, MTFR2, MTR, MYADM, MYO18A, MYO5A, N4BP2, NAGPA, NARF, NBPF10, NCOA3, NCOA4, NEK2, NELFCD, NFE2, NFE2L2, NFKBIA,
NKD1, NMBR, NMRAL2P, NODAL, NR0B2, NR1D1, NR1H4, NR1I2, NRBP1, OR51G2, OR6C74, PAAF1, PART1, PCBP1, PCBP1-AS1, PCED1B, PCGEM1, PDE4D, PDLIM5, PEX13, PFDN4, PGC, PHAF1, PHF10, PHF8,
PHOSPHO1, PIAS1, PIM1, PIM3, PLA2G7, PLAAT5, PLIN1, POLD3, PPID, PRM1, PSD3, PSMA6, PUM1, PUS10, QPCT, RAB12, RAB20, RAD18, RALGAPA1, RAMP1, RASSF10, RBMS1, RCBTB1, RDX, REPS1,
RESF1, RGN, RNF128, RNF157, RNF43, ROCK1P1, ROCK2, RPS27, RRAGA, RRBP1, RRP7A, RTCB, RTL10, RUNX1-IT1, SAA4, SARM1, SCMH1, SCN3A, SCN7A, SEC11C, SEC22B, SEL1L2, SELENOP, SEMA4G, SERAC1,
SERPINA11, SERPINA7, SERPIND1, SH3BGRL2, SH3PXD2A, SH3RF2, SLC16A11, SLC17A2, SLC22A3, SLC25A28, SLC25A45, SLC30A4, SLC38A8, SLC4A2, SLC61A1, SLC6A14, SLC7A6, SLC9A8, SLCO1B3, SMPD3, SMR3B, SMTN, SNORA36B, SNORA70F, SNRPC,
SNX17, SOAT2, SOWAHB, SP3, SP5, SP8, SP9, SPARCL1, SPATA2, SPCS1, SPPL2A, SPRY1, SPTSSA, SRARP, SRPK1, SRXN1, SSR2, SSUH2, ST3GAL3, ST7, ST7-AS1, ST7-OT4, STAMBPL1, STEAP2, STOM,
STRN, SULT2A1, TACR2, TAF8, TANC1, TCF7, TGFBR2, TINAGL1, TLE1, TLE3, TMED6, TMEM123, TMEM161A, TMEM177, TMEM212, TMEM51, TMEM51-AS1, TMEM59L, TNFRSF19, TNRC18, TOMM40L, TXLNGY, UBA3, UBE2QL1, UFM1,
UGP2, UGT2A3, UGT2B11, UGT2B7, UNC93A, UPRT, UROC1, USP10, UTP14C, VMO1, VTN, WASF3, WDR74, WIPI1, WWP1, YAF2, YAP1, YIPF1, ZC3H15, ZFX, ZMIZ1, ZNF142, ZNF189, ZNF322, ZNF417,
ZNF441, ZNF443, ZNF503, ZNF503-AS2, ZNF595, ZNF703, ZNF710, ZNF718, ZNF775, ZNF799, ZNF823, ZNF827, ZNF83, ZNRF3, ZSWIM3
